microRNA set: Tprkb
Species: Mus musculus
Database: miEAA, miRTarBase mature

microRNAs (21):
- mmu-miR-105
- mmu-miR-129-1-3p
- mmu-miR-129-2-3p
- mmu-miR-150-5p
- mmu-miR-1971
- mmu-miR-1981-5p
- mmu-miR-290a-5p
- mmu-miR-291a-3p
- mmu-miR-292a-5p
- mmu-miR-294-3p
- mmu-miR-295-3p
- mmu-miR-302a-3p
- mmu-miR-302b-3p
- mmu-miR-302d-3p
- mmu-miR-3064-5p
- mmu-miR-3085-3p
- mmu-miR-3087-3p
- mmu-miR-3110-5p
- mmu-miR-3470b
- mmu-miR-5125
- mmu-miR-5127
